# immunodeficiency 121

Organism: Drosophila melanogaster
Source: Alliance of Genome Resources disease annotations
Evidence codes: IEA electronic annotation

A severe combined immunodeficiency that is characterized by T-, B-, NK+/- severe combined immunodeficiency associated with failure to thrive, erythrodermia, diarrhea, and alopecia and that has material basis in heterozygous mutation in the PSMB10 gene on chromosome 16q22.

Associated genes (2):
- Prosbeta2R2 (Proteasome beta2 subunit-related 2): implicated via orthology, IEA based on PSMB10 (Hsa)
- Prosbeta2 (Proteasome beta2 subunit): implicated via orthology, IEA based on PSMB10 (Hsa)

Identifier: DOID:0061087
Synonyms: IMD121; immunodeficiency 121 with autoinflammation
Parent terms: is a autosomal dominant disease; is a severe combined immunodeficiency
